GOBP_TRNA_METABOLIC_PROCESS
Mus musculus, MSigDB 2026.2.Mm, GO biological process

tRNA metabolic process

Exact source: GO:0006399

Members (197):
Trmt1, Cdkal1, Slfn2, Polr2e, Nsun4, Trmt44, Elp3, Ang4, Trmt9b, Rprl3, Trmt10c, Rpph1, Wars2, Urm1, Dph3, Trmt1l, Pus7, Kti12, Akt1, Gatc, Dtwd1, Thumpd2, Mto1, Tarbp1, Ang5,
Nars2, Iars2, Ankzf1, Pyroxd1, Pop1, Sars1, Thumpd3, Elp6, Farsb, Qrsl1, Vars2, Gtpbp3, Qtrt2, Cars1, Dus4l, Dars2, Eprs1, Rnh1, Adat3, Trmt10b, Thg1l, Tyw3, Pusl1, Clp1, Trmt6,
Sepsecs, Gatb, Iars1, Nsun3, Trit1, Pus10, Exosc7, Pars2, Prorsd1, Dalrd3, Fars2, Ankrd16, Prorp, Rpusd1, B3gntl1, Lars1, Gon7, Thada, Rtraf, Trmo, Trub2, Osgepl1, Rpp30, Kars1, Elac2,
Trpt1, Yars2, Rpp40, Exosc9, Rpusd4, Zbtb8os, Trmu, Polr3d, Ssb, Rpp25, Trnt1, Nsun6, Qtrt1, Exosc8, Angel2, Sars2, Alkbh1, Tsen15, Rars2, Pus1, Nat10, Rtcb, Rprl2, Tsen34, Mettl1,
Hars2, Ctu2, Wars1, Mettl6, Wdr4, Tsen2, Elp4, AI597479, Yrdc, Bcdin3d, Aars1, Dtwd2, Ctu1, Tsen54, Trdmt1, Elac1, Tars2, Ptcd1, Pus3, Cdk5rap1, Qars1, Slfn9, Exosc10, Polr2l, Mars2,
Rpp14, Lcmt2, Rpusd2, Trmt13, Farsa, Gars1, Elp2, Hars1, Hsd17b10, Pop7, Trmt5, Polr3a, Dus2, Dtd1, Rpp25l, Dtd2, Pop5, Trmt61a, Exosc3, Mpst, Trub1, Pop4, Rars1, Alkbh8, Tars1,
Elp1, Thumpd1, Ddx1, Rpp21, Aarsd1, Elp5, Qng1, Tars3, Ftsj1, Osgep, Cars2, Tprkb, Mocs3, Ang, Dars1, Mettl2, Nsun2, Rpp38, Plxnb2, Trmt12, Trmt10a, Polr2f, Slfn8, Aars2, Dus1l,
Ears2, Dus3l, Trmt112, Tyw5, Adat2, Slc35f2, Wdr6, Ang2, Nars1, Mettl8, Zcchc7, Vars1, Lars2, Adat1, Tyw1, Gtdc1, Nemf, Lrrc47, Mtfmt, Exosc2, Yars1, Mars1
